Organism: Homo sapiens
Source: Enrichr library Human Phenotype Ontology
Set type: genes associated with a phenotype
Resource: http://www.human-phenotype-ontology.org/

Genes (9):
HADH, MPI, SLC16A1, KCNJ11, INSR, GLUD1, GCK, ABCC8, TRMT10A

Set: Hyperinsulinemic hypoglycemia (HP:0000825)
